Organism: Homo sapiens
Source: Enrichr library DisGeNET
Set type: genes associated with a disease
Resource: https://www.disgenet.org

Genes (11):
- SOX2 (SRY-box transcription factor 2)
- PAX3 (paired box 3)
- IKBKG (inhibitor of nuclear factor kappa B kinase regulatory subunit gamma)
- PTCH1 (patched 1)
- NIPBL (NIPBL cohesin loading factor)
- ZBTB16 (zinc finger and BTB domain containing 16)
- SUFU (SUFU negative regulator of hedgehog signaling)
- PTCH2 (patched 2)
- TBX6 (T-box transcription factor 6)
- SKI (SKI proto-oncogene)
- SIX6 (SIX homeobox 6)

Gene set: Accessory rib
